microRNA set: histone H3-K14 acetylation
Species: Homo sapiens
Database: miEAA, miRPathDB GO Biological process mature

microRNAs (1):
- hsa-miR-138-5p
